xylulose metabolic process
Arabidopsis thaliana, Gene Ontology annotations

The chemical reactions and pathways involving xylulose, the ketopentose threo-2-pentulose.

Identifier: GO:0005997
Synonyms: xylulose metabolism
Parent terms: is a pentose metabolic process
Aspect: biological process
Evidence codes: IBA biological aspect of ancestor; IMP mutant phenotype

Genes annotated directly (1):
- XK-2 (xylulose kinase-2): acts upstream of or within, IMP PMID:16920870 | involved in, IBA
